Organism: Candida albicans SC5314
Source: Gene Ontology annotations
Aspect: biological process
Evidence codes: IBA biological aspect of ancestor; IEA electronic annotation; NAS non-traceable author statement

Genes annotated directly (4):
- HDA1 (histone deacetylase): acts upstream of or within, IEA
- HST1 (histone deacetylase): acts upstream of or within, IEA
- RPD31 (histone deacetylase): acts upstream of or within, IEA | involved in, IBA
- SAS3 (Sas3p): acts upstream of or within, NAS PMID:15273122

Genes annotated directly: involved in, IBA (15):
- CAALFM_C107340WA (chromatin-remodeling ATPase)
- CAALFM_C301310WA (putative ATPase)
- CSE4 (centromeric DNA-binding histone H3-like protein)
- DPB4 (DNA polymerase epsilon noncatalytic subunit)
- FUN30
- HHT1 (Hht1p)
- HHT21 (Hht21p)
- HOS1 (histone deacetylase)
- HTA1 (Hta1p)
- HTA2 (histone H2A)
- HTA3 (histone H2AZ)
- ISW2 (DNA translocase)
- RPD3 (Rpd3p)
- SNF2 (SWI/SNF catalytic subunit)
- STH1

Further genes annotated to more specific terms (26):
CAALFM_C208630CA, CDC68, CAALFM_C602430WA, SFH1, HST3, CAALFM_C105750CA, CAALFM_C700070CA, HHT2, CAALFM_C302760CA, RTT109, SIR2, POB3, HSP90, BDF1, CAALFM_C101590CA, RRP6, CAALFM_C602310WA, SIN3, CAALFM_C502780WA, POL2, HST2, YDJ1, CGA1, RRP8, CSM1,
DOT1

GO term: heterochromatin formation
An epigenetic gene silencing mechanism in which chromatin is compacted into heterochromatin, resulting in a chromatin conformation refractory to transcription. This process starts with heterochromatin nucleation, its spreading, and ends with heterochromatin boundary formation.
Identifier: GO:0031507
Synonyms: chromatin silencing; chromatin-mediated silencing; establishment of heterochromatin architecture; heterochromatin assembly
Parent terms: is a cellular component assembly; is a negative regulation of gene expression, epigenetic; is a heterochromatin organization
Child terms with annotated genes: regulatory ncRNA-mediated heterochromatin formation (7); heterochromatin boundary formation (8); facultative heterochromatin formation (9); constitutive heterochromatin formation (12)
